Organism: Danio rerio
Source: Gene Ontology annotations
Aspect: molecular function
Evidence codes: EXP inferred from experiment; IBA biological aspect of ancestor; IEA electronic annotation

Genes annotated directly (1):
- gmppb (GDP-mannose pyrophosphorylase B): enables, EXP PMID:33986552; IEA; IBA

GO term: mannose-1-phosphate guanylyltransferase (GTP) activity
Catalysis of the reaction: alpha-D-mannose 1-phosphate + GTP = diphosphate + GDP-alpha-D-mannose.
Identifier: GO:0004475
Synonyms: GTP:mannose-1-phosphate guanylyltransferase activity
Parent terms: is a guanylyltransferase activity
